# Galloway-Mowat syndrome 8

Organism: Homo sapiens
Source: Alliance of Genome Resources disease annotations
Evidence codes: IAGP association of genotype and phenotype

A Galloway-Mowat syndrome characterized by impaired psychomotor development, poor overall growth with microcephaly, and early-onset progressive nephrotic syndrome associated with focal segmental glomerulosclerosis on renal biopsy that has material basis in homozygous mutation in the NUP133 gene on chromosome 1q42.

Associated genes (1):
- NUP133 (nucleoporin 133): implicated, IAGP

Identifier: DOID:0061291
Synonyms: GAMOS8
Parent terms: is a autosomal recessive disease; is a Galloway-Mowat syndrome
